Organism: Danio rerio
Source: Gene Ontology annotations
Aspect: biological process
Evidence codes: IBA biological aspect of ancestor

Genes annotated directly (2):
- cdc20 (cell division cycle 20 homolog): involved in, IBA
- fzr1b (fizzy and cell division cycle 20 related 1b): involved in, IBA

GO term: positive regulation of anaphase-promoting complex-dependent catabolic process
Any process that activates or increases the frequency, rate or extent of anaphase-promoting complex-dependent catabolic process.
Identifier: GO:1905786
Parent terms: is a positive regulation of proteasomal ubiquitin-dependent protein catabolic process; is a regulation of anaphase-promoting complex-dependent catabolic process
Regulates: positively regulates anaphase-promoting complex-dependent catabolic process
